# TNK1 (tyrosine kinase non receptor 1)

Organism: Homo sapiens
Source: KEA3, GTEx.coexp library
Content: genes co-expressed with the kinase across GTEx samples

Co-expressed genes (300):
AAMP, IL20RA, SPTSSB, CEP170B, VANGL2, CA12, APRT, PDCD4, ATF6B, TET3, TMEM238, DEGS2, COASY, HCN3, ALDH3B2, DLG3, BAIAP2, ESRP2, SACK1C, ACVR2A, KLF5, C6orf132, NFE2L3, RCE1, INAVA,
GPRIN2, OSBPL2, RCAN3, TJP3, VAV3, KRT19, JUP, GJB5, PLEKHG5, PLPP2, PROSER1, BAIAP2L1, ERBB3, GALNT12, CDH1, STX19, ZNF282, CD2AP, RELCH, MISP3, FHDC1, ST14, MIGA2, FAAH2, KLK11,
PLD2, SLC25A5, SEMA4B, ADAM15, AKAP9, IP6K2, LIPH, LLGL2, CCDC186, ULK3, CAMSAP3, KDF1, ELMO3, DOK4, ELF3, OVOL2, TFAP2C, KDM4C, MYO5B, CBLC, STK24, DNMBP, CTNND1, SDR42E1, SACK1B,
GPR87, PCDH1, PKP3, AP1G2, SLC28A3, SSH3, PTK6, C1orf35, SDCBP2, TFAP2B, SGSM3, PCGF3, SLC22A23, ZNF662, ANO9, PRSS16, IFNLR1, TLCD3A, GALNT3, TSEN54, MARVELD3, EPS8L2, SACK1F, DSP, ELL3,
CELSR1, C3orf52, TMPRSS13, ZNF655, MAP3K21, CC2D1A, RASEF, SYTL1, NEIL1, CDCP1, STAP2, LSR, TFAP2A, RNF43, MAL2, TRIM29, FXYD3, DGKA, RASSF7, PROM2, SLC44A3, IGSF9, ATP2C2-AS1, ABHD17C, CORO2A,
CLDN23, CAPN15, NELFA, DLK2, ZBTB7B, SMIM22, APH1A, ATP2C2, OCLN, CCDC120, F11R, HR, CWH43, GTF3C2, MYO5C, TACSTD2, SMARCD2, TFAP4, SRCAP, EVPL, PLCH2, PGAP3, JMJD7, LRRC45, SIPA1L3,
LAMB3, VWA2, FOXQ1, PRRG2, ATG16L1, FCSK, CA13, H1-0, TMEM184A, ARRDC1, GTPBP3, EDARADD, PLXNB2, AP1M2, SEMA4G, GRHL2, GALNT7, HEATR5B, TOP6BL, RDH13, ARHGEF35, NOP53, IL17RE, ZNF440, ESRP1,
ANKZF1, DGKQ, STARD5, C9orf152, ARHGEF16, VAMP8, MARK2, HECTD3, SPINT1-AS1, RPS6KB2, TMC4, SH2D3A, NECTIN4, PTPRF, GGT6, RASSF6, LRRC1, GJB3, RHPN2, E4F1, CXADR, ZNF600, MKRN2OS, EXPH5, SACK1H,
TMEM54, ARHGEF19, TRIT1, CYP4F12, OR2A7, CGN, PRPF39, CDS1, SERINC2, KLF3, DQX1, DOP1B, FBXL6, CLDN4, SCAMP2, LARGE2, CHP2, PAK4, NIPAL1, SACK1G, HSBP1L1, LPIN3, NXPH4, KRTCAP3, PLPP6,
RAB40C, PATJ, ATP1A1, PRSS8, TPRN, MST1R, PRR15L, EPHX3, TM9SF4, MINK1, CDC42BPG, PERP, ARFIP2, EFNA4, SCNN1A, HPS4, NHSL3, RASSF10, PLA2G4B, SPINT1, RAB25, ERBB2, MAPK13, ARHGEF5, GRHL1,
BNIPL, ACVR1B, RCC2, F2RL1, PKIB, TP73, ZNF823, COL17A1, C1orf210, RPL18, BICDL2, SDC1, CXXC1, EPRS1, GAK, HID1, IGSF3, CKMT1A, TMEM45B, MYCL, TRAF7, VPS51, MARVELD2, CARD14, CYP2R1,
B3GNT3, CRB3, EPN3, RAPGEFL1, IRF6, CHD8, GRB7, ACP7, TTC39B, VPS36, TRIM11, RTL10, SGPL1, COQ4, EPHB3, C19orf33, TUFT1, SLC26A5, CAPN1, MEN1, SGPP2, LAD1, CHMP4C, SCNN1G, ZNF57
